# GOBP_NEGATIVE_REGULATION_OF_CHEMOKINE_MEDIATED_SIGNALING_PATHWAY

Organism: Mus musculus
Source: MSigDB 2026.2.Mm, GO biological process

negative regulation of chemokine-mediated signaling pathway

Members (9):
- Slit2 (slit guidance ligand 2)
- Gpr182
- Robo1 (roundabout guidance receptor 1)
- Padi2 (peptidyl arginine deiminase, type II)
- Rnf113a1 (ring finger protein 113A1)
- Ccl5 (C-C motif chemokine ligand 5)
- Rnf113a2 (ring finger protein 113A2)
- Sh2b3 (SH2B adaptor protein 3)
- Slit3 (slit guidance ligand 3)

Exact source: GO:0070100
